Gene set: HMGA1
Species: Homo sapiens
Database: Harmonizome dataset Pathway Commons Protein-Protein Interactions
Description: high mobility group AT-hook 1. This gene encodes a non-histone protein involved in many cellular processes, including regulation of inducible gene transcription, integration of retroviruses into chromosomes, and the metastatic progression of cancer cells. The encoded protein preferentially binds to the minor groove of A+T-rich regions in double-stranded DNA. It has little secondary structure in solution but assumes distinct conformations when bound to substrates such as DNA or other proteins. The encoded protein is frequently acetylated and is found in the nucleus. At least seven transcript variants encoding two different isoforms have been found for this gene. [provided by RefSeq, Jul 2008] (NCBI Entrez Gene Database, 3159)
Link: http://www.ncbi.nlm.nih.gov/gene/3159
Set type: interacting protein
Association: protein-protein associations from low-throughput or high-throughput protein-protein interaction data
Measurement: association by data aggregation

Genes (921):
AARS1, ABCE1, ABCF1, ACACA, ACAT1, ACLY, ACO2, ACOT13, ACP1, ACSM3, ACTBL2, ACTC1, ACTN4, ACTR2, ACTR3, ADAMTSL4, AFDN, AGFG1, AHNAK, AIMP2, AK2, AKR1C1, AKR7A2, ALDH18A1, ALDH1B1,
ALDH3A2, ALDOA, ALKBH2, ALYREF, ANKHD1, ANKRD17, ANP32B, ANXA1, ANXA2, AP2A1, AP2A2, AP2B1, AP2M1, AP2S1, APEX1, APOBEC3C, APOE, APRT, APTX, ARF5, ARF6, ARHGEF1, ARID3A, ARID3B, ARL2,
ARPC3, ARPC4, ASF1A, ASNS, ASPH, ATAD3A, ATF2, ATP5F1A, ATP5F1B, ATP5F1C, ATP5ME, ATP5PO, ATP6V1B2, ATXN2L, AZU1, BAG2, BAG6, BANF1, BLVRB, BMP2K, BOLA2, BROX, BUB3, BYSL, BZW2,
C19orf53, C1QBP, CACYBP, CAD, CAND1, CAP1, CAPN1, CAPNS1, CAPRIN1, CAPZA1, CAPZB, CBL, CBX3, CBX7, CCAR1, CCT2, CCT3, CCT4, CCT5, CCT6A, CCT7, CCT8, CD2AP, CDK1, CDK2,
CEBPB, CELF2, CFL1, CHCHD3, CHD1, CHD4, CHMP2A, CHMP4B, CIRBP, CKAP5, CLIC1, CLIC2, CLIC5, CLNS1A, CLTA, CLTB, CLTC, CLU, CMAS, CMSS1, CNBP, CNN2, CNOT1, COASY, COMT,
COPB1, COPE, CORO1B, CORO1C, CPNE1, CPSF6, CPSF7, CREBBP, CRKL, CSE1L, CSNK1A1, CSNK2A1, CSNK2A2, CSNK2B, CTSD, CTSG, CTSH, CWC27, CYCS, DAB2, DARS1, DAZAP1, DBN1, DDB1, DDB2,
DDOST, DDX1, DDX17, DDX18, DDX21, DDX39B, DDX3X, DDX42, DDX47, DDX5, DDX6, DECR1, DECR2, DHX15, DHX16, DHX30, DIAPH1, DIMT1, DIS3L2, DLD, DNAJB1, DNAJC7, DNAJC8, DNAJC9, DNM2,
DNMT1, DR1, DRAP1, DRG1, DUS3L, DYNC1H1, EBNA1BP2, ECPAS, EDC4, EEF1B2, EEF1D, EEF1E1, EEF2, EFTUD2, EIF2S1, EIF2S2, EIF2S3, EIF3A, EIF3B, EIF3C, EIF3D, EIF3E, EIF3F, EIF3I, EIF3K,
EIF3L, EIF4A1, EIF4A3, EIF4E, EIF4G1, EIF4G2, EIF4H, EIF5, EIF5B, ELAVL1, ELF1, EMD, EMG1, ENO1, EP400, EPB41, EPN1, EPRS1, EPS15, EPS15L1, ERI1, ERLIN1, ERLIN2, ESD, ESYT1,
ESYT2, ETF1, EWSR1, FARSB, FASN, FAU, FBL, FDFT1, FEN1, FERMT3, FKBP4, FLNA, FLNB, FLNC, FLOT1, FLOT2, FN1, FOXK1, FSCN1, FTSJ3, FUBP1, FUBP3, FUS, G3BP1, G6PD,
GALE, GALK1, GANAB, GAPDH, GAR1, GART, GCN1, GDI2, GLRX3, GLUD1, GMPS, GNAI3, GNB1L, GOLGA7, GP1BB, GPATCH4, GRB2, GSTK1, GSTO1, GSTP1, GTF2B, GTF2F2, GTF2I, GTPBP4, H1-0,
H1-1, H1-10, H1-2, H1-3, H1-4, H1-5, H2AC1, H2AZ2, H2BC11, H2BC12L, H2BC13, H3-4, H4C6, HADHA, HBA2, HBE1, HBG1, HBG2, HBZ, HDAC1, HDAC2, HEATR1, HIP1, HIP1R, HIPK2,
HK2, HMGA2, HMGB1, HMGB2, HMGB3, HNF1A, HNRNPA0, HNRNPA1, HNRNPA2B1, HNRNPA3, HNRNPAB, HNRNPC, HNRNPD, HNRNPDL, HNRNPF, HNRNPH1, HNRNPH2, HNRNPH3, HNRNPK, HNRNPL, HNRNPM, HNRNPR, HNRNPU, HP1BP3, HSD17B10,
HSP90AA1, HSP90AB1, HSPA1B, HSPA5, HSPA8, HSPA9, HSPB1, HSPD1, HSPE1, HSPG2, HTT, IARS1, IDI1, IGF2BP1, IGF2BP2, IGF2BP3, IGF2R, IGHG1, ILF2, ILF3, ILK, IMMT, IMPDH2, INPPL1, IPO4,
IPO5, IPO7, IQGAP1, IRF1, IST1, ITGA4, ITGA5, ITGAV, ITGB1, ITSN2, JUN, KANK2, KARS1, KAT2B, KHSRP, KIDINS220, KIF2C, KIFC1, KPNA1, KPNA2, KPNB1, KRT1, KRT10, KRT16, KRT18,
KRT19, KRT2, KRT31, KRT5, KRT6A, KRT8, LARP1, LARS1, LASP1, LCP1, LDHA, LDHB, LGALS1, LIG3, LMNA, LMNB1, LONP1, LRBA, LRPPRC, LRRC59, LSM12, LSM14A, LSM14B, LSM2, LSM3,
LYPLA1, LYZ, MACF1, MACROD1, MACROH2A1, MAP4, MAPK1, MAPRE1, MARS1, MATR3, MBNL1, MCM2, MCM3, MCM5, MCM6, MCM7, MDH2, MDN1, MEIS2, MEMO1, METAP2, METTL17, MGME1, MIF, MISP,
MNDA, MORF4L2, MPG, MPO, MPP1, MRPL13, MRPL19, MRPS2, MRPS23, MRPS28, MRPS34, MRPS6, MRPS9, MRTO4, MSH2, MSH3, MSH6, MSI2, MSN, MTHFD1, MTREX, MYBBP1A, MYH10, MYH9, MYL12B,
MYL4, MYL6, MYO18A, NAA15, NAA38, NACA, NAPA, NAPG, NARS1, NAT10, NCBP1, NDUFA2, NDUFA5, NDUFA9, NDUFS1, NDUFS3, NDUFV2, NECAP2, NFAT5, NFKB1, NFYA, NFYB, NFYC, NHP2, NONO,
NOP56, NOP58, NPM1, NQO1, NSUN2, NTPCR, NUCLEOLIN, NUDC, NUDT21, NUP155, NUP188, NUP205, NUP210, NUP214, NUP93, OLA1, ORC1, ORC2, ORC6, PA2G4, PABPC1, PABPC4, PABPN1, PAFAH1B2, PAFAH1B3,
PAICS, PAN2, PARP1, PARP2, PBX1, PCBP1, PCBP2, PCM1, PCMT1, PCNA, PDAP1, PDCD10, PDCD5, PDCD6IP, PDHA1, PDHB, PDIA6, PDLIM5, PDS5A, PDS5B, PDX1, PELP1, PES1, PFDN2, PFKL,
PFKP, PFN1, PGAM5, PGK1, PHB1, PHB2, PHF5A, PHGDH, PI4KA, PICALM, PIK3R2, PIN1, PKM, PLEC, PMVK, PNKP, PNP, POLB, POLG, POLR1C, POLR2C, POLR2E, POLR2H, POLR3A, POLR3B,
POLR3C, POLR3D, POLR3E, POLR3F, POLR3H, POLRMT, POU2F1, POU2F2, POU3F1, PPA1, PPARG, PPIA, PPID, PPIH, PPIL1, PPP1CA, PPP1CB, PPP1CC, PPP1R12A, PPP1R8, PPP2CA, PPP2R1A, PPT1, PRDX2, PRDX3,
PRDX6, PRKCA, PRKCB, PRKDC, PRMT1, PRMT5, PRMT6, PRPF19, PRPF3, PRPF4, PRPF8, PRPS2, PRRC2C, PSIP1, PSMA1, PSMA2, PSMA3, PSMA4, PSMA5, PSMA6, PSMA7, PSMB1, PSMB2, PSMB3, PSMB5,
PSMB6, PSMC5, PSMC6, PSMD11, PSMD12, PSMD13, PSMD2, PSMD3, PSMD9, PSME3, PSMG1, PSMG2, PTBP1, PTGES3, PTPN11, PTPN23, PUF60, PUM1, PYCR1, QARS, QKI, RAB10, RAB11B, RAB35, RAB5C,
RAB7A, RAC1, RAC2, RACK1, RAD21, RAE1, RALY, RAN, RANBP1, RAP1B, RAP2B, RARA, RARG, RARS1, RAVER1, RB1, RBBP4, RBM12, RBM14, RBM3, RBM39, RBM4, RBM42, RBMS1, RBMX,
RCC1, RCC2, RECQL, RELA, REPIN1, RFC1, RFC2, RFC3, RFC4, RFC5, RNASE3, RNASEH1, RNF4, RNH1, RNMT, RPA1, RPA2, RPA3, RPL10, RPL10A, RPL11, RPL12, RPL13, RPL13A, RPL14,
RPL15, RPL17, RPL18, RPL18A, RPL19, RPL21, RPL22, RPL23, RPL23A, RPL24, RPL26, RPL27A, RPL28, RPL29, RPL3, RPL30, RPL31, RPL32, RPL35, RPL36, RPL36A, RPL37, RPL38, RPL4, RPL5,
RPL6, RPL7, RPL7A, RPL8, RPLP0, RPLP2, RPN1, RPS10, RPS11, RPS13, RPS14, RPS15, RPS15A, RPS16, RPS17, RPS18, RPS19, RPS2, RPS20, RPS21, RPS23, RPS24, RPS25, RPS26, RPS27,
RPS28, RPS29, RPS3, RPS3A, RPS4X, RPS4Y1, RPS4Y2, RPS5, RPS6, RPS7, RPS8, RPS9, RPSA, RSL1D1, RSU1, RTCB, RTRAF, RUVBL2, RXRA, S100A7, S100A8, SAR1A, SAR1B, SARS1, SART3,
SATB1, SCAP, SCRIB, SDCBP, SDHA, SDHB, SEC22B, SEC23B, SEC24C, SEC31A, SEC61B, SEPTIN2, SEPTIN7, SEPTIN9, SERBP1, SET, SF1, SF3A3, SF3B1, SF3B3, SFPQ, SIPA1, SLC25A1, SLC25A5, SLC2A1,
SLC3A2, SLIRP, SMAP2, SMARCA4, SMARCA5, SMARCAL1, SMC1A, SMC3, SMCHD1, SNAP23, SND1, SNRNP200, SNRNP70, SNRPA, SNRPA1, SNRPB, SNRPB2, SNRPD1, SNRPD2, SNRPD3, SNRPE, SNRPF, SNU13, SNX3, SOX15,
SOX9, SP1, SPECC1, SPTBN1, SRF, SRI, SRM, SRP14, SRP9, SRSF1, SRSF3, SRSF6, SRSF9, SSB, SSBP1, SSRP1, ST13, STAG2, STAT5B, STIP1, STMN1, STOM, STON2, STX4, STXBP3,
SUB1, SUFU, SUPT5H, SYK, SYNCRIP, SYNE1, TAGLN2, TARDBP, TARS1, TBC1D15, TCERG1, TCP1, TERF2, TFAM, TFPI, TFRC, TGM2, THAP11, TIA1, TIAL1, TK1, TKT, TLN1, TMOD3, TMPO,
TNPO1, TOMM34, TOP1, TOP2A, TP53, TPM3, TPR, TRAP1, TRIM28, TRMT6, TRMT61A, TTC9C, TTLL12, TUBB, TUBB4B, TUBB6, TXN, U2AF1, U2AF2, UBA52, UBAP2L, UBC, UBE2L3, UBE2M, UBE2N,
UBE2NL, UBL5, UBR4, UCK2, UPF1, UPF2, USP15, USP39, UTP18, VAMP8, VAPA, VARS1, VASP, VCAM1, VCL, VCP, VDAC1, VDAC2, VIM, VPS26A, VPS28, VPS35, VTA1, WAPL, WDR36,
XPA, XPO1, XPO5, XRCC1, XRCC5, XRCC6, YARS1, YBX1, YBX3, YES1, YTHDF2, YWHAB, YWHAE, YWHAG, YWHAH, YWHAQ, YWHAZ, ZC3H15, ZNF787, ZW10, ZYX
